Organism: Bos taurus
Source: Gene Ontology annotations
Aspect: biological process
Evidence codes: IEA electronic annotation

Genes annotated directly (2):
- FCER1G (Fc epsilon receptor Ig): involved in, IEA
- SYK (spleen associated tyrosine kinase): involved in, IEA

GO term: serotonin secretion by platelet
The regulated release of serotonin by a platelet or group of platelets.
Identifier: GO:0002554
Parent terms: is a serotonin secretion involved in inflammatory response; is a establishment of localization in cell; is a exocytic process; part of platelet degranulation
